ERF (ETS2 repressor factor)
Homo sapiens, ChEA3 tissue library, prostate

Content: genes co-expressed with the factor in samples of this tissue

Co-expressed genes (300):
DAB2IP MTSS2 STRN4 CIC INAFM1 INPP5E PPP1R13L ANKRD9 CDKN2A BCL9L REXO1 MED25 CDH24 TBC1D2 SLC7A5 OGFR SSH3 SLC2A4RG LAMA5 ACTN4 NOTCH1 CASKIN2 MINK1 SIRPA IER2
DDR1 TRAF7 VAV2 PLCB3 NELFB STX10 TTC7A RAPGEF1 CCDC97 LHB TOR4A FBXL19 PKN3 ZNF219 RPL5P19 TCF3 CTB-60B18.23 PPP1R18 NACC1 EHD2 MEX3D NDOR1 DYNC2I2 GSK3A CORO6
SDC4 PLCD3 MRC2 HNRNPUL1 TFCP2L1 ARHGEF1 NECTIN1 GPC1 CTD-2135J3.4 SETD1A NXN CTD-2105E13.6 PTBP1 MMP14 RUSC2 DLL1 CLPTM1 MAPK7 TBC1D10B MRTFA SCAF1 TRMT1 CEP170B CTB-60B18.22 TEAD2
SIX5 EPS8L2 NLGN2 KLF16 CGB7 RAVER1 ARL4D CEBPB BCAR1 ZNF865 CDC25B GLIS2 ZNF385A DNM1 HOMER3 CDH3 CHADL MAP2K7 LZTS2 LMF2 SLC9A3 SFN LSS NAB2 AJUBA
TMEM259 JAG2 CAPN1 ARHGAP23 AXIN1 LSR CARD10 MGAT4B CARD19 KLF13 DLX4 SF3A2 CIZ1 PITPNM1 EGLN2 SLX1A TP53I13 NIBAN2 MVP PPP1R37 ABL1 RARA TUBB6 NTF4 ZNF787
DCAF15 GTF3C5 HGS RNF44 NFKB2 MICALL1 PHF19 FZR1 DVL2 CES2 FZD2 GIT1 KLK5 ANAPC2 CAPN15 MIGA2 FBXO2 S1PR5 TMEM184B IRF2BP1 KMT5C ZNF579 AGRN MAP1S MVD
ZNF574 CTSD IFITM10 PLXNA1 RABL6 FSCN1 AMOTL2 MED15 INF2 HEG1 LY6E TRIP6 CACTIN PLD2 RBM42 DAPK3 SEMA4B MCIDAS SH3GL1 DMWD SCRIB DHX34 CMIP RAB11B OR1R1
PKMYT1 CYBA B4GALT1 SLC12A4 SLC75A1 ZDHHC8 ZFP36L1 NCS1 CARM1 ZNF628 ATP13A5 CCNJL AHNAK2 KRT7 LDLR DPP9 ZFP57 SCNN1A CAVIN1 CNN2 LTBP2 MOGS LMO1 PNLDC1 PLEKHH3
MAFK HNRNPA0 CDK9 TEPSIN ZSWIM4 BCR RP11-295K3.1 LRFN4 PI4K2A FAT2 ITPR3 DBNDD2 RTKN HOXD11 TRIP10 LRP10 UBALD2 MYPOP RAB7B TFAP2A MSLNL SIRT6 TAP2 ATXN7L3 RARG
PPP5C C1QL1 NDST1 CH507-42P11.8 TPBG LMNA SLC66A2 PTPN1 TOX2 ABHD17A SACK1H PIAS4 NELFA BICD2 AGPAT2 CHMP1A TKT ZMIZ2 GMEB2 ADRM1 UBALD1 PXDC1 POLD1 TENT5B PML
SRF RP11-736N17.9 DTX2 FBRS UGT1A6 RNF114 JUP AC003682.17 GPR68 HR SBNO2 GNL1 CDAN1 ZC3H18 MROH6 CDC42EP1 MAP3K14 PCDHGC3 COL7A1 TRIM26 ASXL1 PRAG1 CSNK1G2 TNFAIP2 PITX1
EDC4 TLN1 AP2A1 MGAT1 PEDS1-UBE2V1 PCSK9 FSTL3 BUB1B-PAK6 PRKD2 POLG SLC35H1 ZGPAT TRIM29 MELTF TLNRD1 ACD H2AC10P RING1 GRN SYMPK POLRMT SLC1A5 FXYD7 TMEM132A MTA1
